Organism: Homo sapiens
Source: Probes & Drugs

Targets (8):
- AMPC: biochemical pActivity 5.35
- CHRM1 (cholinergic receptor muscarinic 1): biochemical pActivity 7.19
- CHRM2 (cholinergic receptor muscarinic 2): biochemical pActivity 6.85
- CHRM3 (cholinergic receptor muscarinic 3): biochemical pActivity 6.81
- CHRM4 (cholinergic receptor muscarinic 4): biochemical pActivity 7.44
- CYP1A2 (cytochrome P450 family 1 subfamily A member 2): biochemical pActivity 8.9
- CYP2D6 (cytochrome P450 family 2 subfamily D member 6 (gene/pseudogene)): biochemical pActivity 5.8
- CYP3A4 (cytochrome P450 family 3 subfamily A member 4): biochemical pActivity 5.0

Compound: PIPERIDOLATE
